Gene list: Lymphedema, Microcephaly And Chorioretinopathy Syndrome
Species: Homo sapiens
Database: Harmonizome dataset DisGeNET Gene-Disease Associations
Link: https://www.disgenet.org/browser/0/1/0/C1835265
Set type: disease
Association: gene-disease associations curated from genetic association studies
Measurement: genetic association by data aggregation from genome-wide association and other genetic association studies

Genes (7):
APTX, CACNA1A, ITPR1, KIF11, KIF1A, SETX, SPTBN2
